# UBASH3B

Organism: Homo sapiens
Source: miEAA, NPInter mature

microRNAs (7):
hsa-miR-590-3p, hsa-miR-19b-2-5p, hsa-miR-508-3p, hsa-miR-29a-3p, hsa-miR-450b-3p, hsa-miR-34c-3p, hsa-miR-548l
